# BL2153 (NEK7)

Organism: Homo sapiens
Source: Harmonizome dataset NURSA Protein Complexes
Set type: protein complex
Association: protein-protein complex associations by identification of protein in complex recovered using IP-MS
Measurement: protein complex by immuno-precipitation followed by mass spectrometry

Genes (77):
DDX19A HELLS MKI67 HNRNPK GTF2I HSPA8 NONO TARDBP RFC2 NUMA1 MSH6 ACTB CCAR2 DHX15 PRPF40A DSP LMNA HDAC1 TUBA3E HSPA6 POLR1G MATR3 RFC4 SNRNP200 RFC5
SF3B2 EEF1A1 HSPA1B RERGL HSP90AB1 SMARCA4 POLR1C RBM39 RFC3 HCFC1 KLHL7 HSPA5 SFPQ TOP1 PCBP2 COPZ1 NAT10 GAPDH RUVBL1 RPRD2 EEF1A2 DDX5 TOP2A NOLC1 PCBP1
SMC3 RBM25 TOP2B DDX17 ACTC1 FNBP4 RACGAP1 KIF23 ANLN POLR1B FHL2 PARP1 C4B TCOF1 CNN2 DDX46 SEPTIN9 POLR1A ELOA RFC1 PRPF3 TUBA1B NPM1 TUBB PTBP1
DDX52 KIFC1
